Gene list: hsa-miR-576-3p
Species: Homo sapiens
Database: Harmonizome dataset TargetScan Predicted Nonconserved microRNA Targets
Link: http://www.targetscan.org/cgi-bin/targetscan/vert_70/targetscan.cgi?mirg=hsa-miR-576-3p
Set type: microRNA
Association: target gene-microRNA associations predicted using nonconserved miRNA seed sequences
Measurement: association by computational motif search

Genes (407):
ZBTB1, PRKAR1A, RNF125, WDR64, TEX10, ADD3, PAIP1, ZNF566, EML1, NDUFAF5, SPTLC1, ZNF546, NAALADL1, ADNP2, FAM217A, MYOT, FGL2, PAX4, VWA3B, TP53TG3, PIERCE1, CLUL1, MARCHF11, PHYH, GIMAP7,
CXCL3, TP53TG3B, DRC8, MPHOSPH8, ZNF606, IL20, CDV3, PARP8, KHNYN, COL1A2, CXADR, GREB1, WASHC4, RDH8, ASPN, CRISP1, PDK2, TBC1D19, ANKRD18A, KATNAL1, CD177, TGFBI, DISC1, TMED6, GABPB1,
DNAH12, TDRKH, WDR5B, ZNF780B, TAB2, SPIB, NR1I2, TASOR, SLC49A4, LRRC61, SLC66A1LP, ZKSCAN8P1, SLITRK1, KIAA0408, SPTBN5, SEM1, GPR137C, LGR4, PLXNA4, RABL6, DPYSL2, FANCC, CSNK1A1L, ASZ1, SMTNL2,
LONRF1, PLEKHB1, RBM23, NCKAP5, STAG2, SRSF11, AMPH, DMC1, MED26, N4BP2, DPPA4, SCD5, FRMD6, PPP1R3D, GOLT1B, RUNX1, BRSK2, ERN2, SLC15A2, DIDO1, TSHR, RIOK2, RHOU, BAG4, ETFBKMT,
XPO4, RAB4A, SH2D6, RALGAPA2, MRPL43, MTDH, MTHFD2, SLC2A2, TMEM65, C1orf116, MS4A1, CYTIP, RIMKLA, AHR, PPP2R5A, RBM27, CHCHD3, HOOK1, QDPR, SMIM12, HAO1, CAB39, RPLP2, GEMIN2, REEP1,
RHBDD1, CYP1B1, GSR, AASDHPPT, SLITRK6, SLCO1B1, ATPSCKMT, RIMS2, PPID, ZNF680, PCBD2, ATP6V0A1, RND2, PDE6D, CD274, ANKRD34B, RNF157, LIN28B, ICA1L, BCHE, KDM3B, NINL, DACT3, PMAIP1, NCAN,
OBSL1, SART3, C7orf33, SSH1, YWHAQ, SLC16A1, SGCD, P2RX1, ANKRD28, KIAA1671, HMGB3, MYLK4, CAV2, PMP22, PCSK1, PNMA1, FAM120AOS, ZNF681, VMA12, STRN3, USO1, TAGAP, L3MBTL2, GALNT16, MAP2K4,
ANP32E, MRC1, CCN2, FIBIN, ARHGAP11A, AGFG1, ATG4A, HINT3, OLFM3, PGBD4, METTL15, SMIM19, TMPRSS13, AMDHD1, DNAJC5, ZNF85, MAPK6, UBD, COX6C, ARLN, PIK3C2A, ZNF98, COL6A5, RSAD1, PLEKHA1,
SLC19A2, TRMT1L, NSUN5, ZNF718, CASR, CCND3, ALDH3A2, ARHGAP18, ADAMTSL3, CCSER2, FGFBP3, RLN1, BRCC3, EDA2R, YIPF6, MAP1B, IQGAP3, CSRP3, PCNP, DRAM1, EIF2A, ZDHHC15, ATF7IP2, ZIC3, ANKIB1,
CCDC83, CXCL11, CST9L, ATP10B, PABIR3, AIRE, CTTNBP2NL, TTC4, RNF7, WDFY3, FAM120A2P, MCCC2, MYCBP, TUBB8, ZNF492, ATP8A2, ITGA9, NME9, GRK3, SPATA31D4, PAPOLB, POT1, NPPA, DLC1, LIN28A,
LSS, TMEM186, RFPL1, TFAP2B, FAM91A1, DOCK9, SYNPO2, RLN2, MMGT1, PHF11, MPP1, ADPRHL1, RGL4, RFPL3, EPB41L4B, PDX1, ADAMDEC1, RNASE13, ISY1, CHST11, CREG1, EIF1B, SAMD8, LSMEM2, RBM22,
MAL2, DEK, DHRS9, GAD2, DNHD1, TMEM39A, ARHGAP5, IL6R, ARF6, MS4A15, UBAP2, C10orf55, VPS4B, KPNA4, VSIG10, ACAD10, FUT9, PURA, RFPL2, MRTFB, RCAN2, IFNGR2, TEP1, ELF5, ACER2,
LRP12, CSGALNACT2, STMN4, AP1G1, TBX5, KLRC3, TAL1, ANXA4, PPP1R12A, DPH6, ARID5B, MRPL17, CHSY1, NEIL1, EFNB2, FCHO2, TOGARAM1, PPP1R3A, TMEM167A, DCAF12L2, CDON, LIPH, STING1, AIDA, GPATCH2,
TSN, DYDC2, ARMC1, NAT8, DLG2, CHST14, ABT1, ZNF264, IL10RB, BEST3, ARL2BP, NKAPD1, ILF3, MED13, TAPT1, RTCA, TPD52, TRAPPC3, PRELP, TCAF1, FGD4, NALCN, NOTCH2NLA, PTPN14, ATP6V1G2,
MS4A3, DUSP28, KRTAP19-3, MZT2A, LCT, BHMT, ZNF227, TSPAN5, PROK2, PFKM, CEP83, CYB5D1, NSD1, TOP1, DMXL1, ZNF773, VIPR2, MYRIP, PRDM1, RNF217, TMEM127, RAB2A, GREM1, SYTL2, PUS7,
SH2B3, CCRL2, RAB8A, PDZD2, ZKSCAN1, STX18, GASK1B, TMEM106B, ZNF235, PECR, SPATA12, TMX3, SLC35F5, TRAPPC3L, ZNF100, SHFL, LRBA, RELT, RSAD2, SMC2, VTCN1, NCAM1, TMEM170A, MAN1A2, CXCR1,
TLR8, ODAPH, KANSL1L, SEC14L3, PBX1, ZNF331, INSC
